paracellular transport
Homo sapiens, Harmonizome dataset GO Biological Process Annotations 2025

Link: http://amigo.geneontology.org/amigo/term/GO:0160184
Set type: biological process
Association: gene-biological process associations from curated gene annotations
Measurement: association by literature curation

Genes (7):
- CLDN10 (claudin 10)
- CLDN15 (claudin 15)
- CLDN16 (claudin 16)
- CLDN17 (claudin 17)
- CLDN19 (claudin 19)
- CLDN2 (claudin 2)
- CLDN4 (claudin 4)
